Organism: Homo sapiens
Source: KEA3, Cheng.PPI library
Content: binding partners compiled by Cheng and colleagues

Interacting proteins (19):
LTB4R, TBXA2R, PRSS23, HSP90AB1, ADRB2, ITGA5, NHERF1, FSHR, BDKRB2, RHO, SNCA, HSP90AA1, EDNRB, EDNRA, SNCG, GIT1, CHRM3, RCVRN, SNCB

Kinase: GRK6 (G protein-coupled receptor kinase 6)
